supramarginal gyrus, left, inferior bank of gyrus
Homo sapiens, Harmonizome dataset Allen Brain Atlas Adult Human Brain Tissue Gene Expression Profiles

Set type: tissue
Association: gene-tissue associations by differential expression of gene across tissues
Measurement: gene expression by microarray

High expression (10):
KRAS FBXL17 PPP1R14C AQP9 ZYG11B RMDN2 RAP2A CHIT1 LYRM7 CCNYL1

Low expression (75):
- IRAK2 (interleukin 1 receptor associated kinase 2)
- MS4A6E (membrane spanning 4-domains A6E)
- AMBN (ameloblastin)
- FAM225A (family with sequence similarity 225 member A)
- PROM2 (prominin 2)
- ARAP1 (ArfGAP with RhoGAP domain, ankyrin repeat and PH domain 1)
- CECR2 (CECR2 histone acetyl-lysine reader)
- ACAP1 (ArfGAP with coiled-coil, ankyrin repeat and PH domains 1)
- MATN1 (matrilin 1)
- C19orf18 (chromosome 19 open reading frame 18)
- HMSD (histocompatibility minor serpin domain containing)
- SPDYA (speedy/RINGO cell cycle regulator family member A)
- LCA5L (lebercilin LCA5 like)
- MAN2B1 (mannosidase alpha class 2B member 1)
- TEKT4 (tektin 4)
- LIN28A (lin-28 RNA binding posttranscriptional regulator A)
- HOXD3 (homeobox D3)
- LEMD2 (LEM domain nuclear envelope protein 2)
- PTPN6 (protein tyrosine phosphatase non-receptor type 6)
- OAS3 (2'-5'-oligoadenylate synthetase 3)
- ANKRD44 (ankyrin repeat domain 44)
- SLC37A2 (solute carrier family 37 member 2)
- FBXO24 (F-box protein 24)
- LSMEM2 (leucine rich single-pass membrane protein 2)
- PIAS3 (protein inhibitor of activated STAT 3)
- CWC15 (CWC15 spliceosome associated protein)
- MYO1H (myosin IH)
- NCKAP5L (NCK associated protein 5 like)
- SMPDL3B (sphingomyelin phosphodiesterase acid like 3B)
- TAS2R1 (taste 2 receptor member 1)
- PPP1R13L (protein phosphatase 1 regulatory subunit 13 like)
- LIX1L (limb and CNS expressed 1 like)
- TCF7 (transcription factor 7)
- ANG (angiogenin)
- MTA2 (metastasis associated 1 family member 2)
- PFKFB4 (6-phosphofructo-2-kinase/fructose-2,6-biphosphatase 4)
- BBX (BBX high mobility group box domain containing)
- GABRR3 (gamma-aminobutyric acid type A receptor subunit rho3)
- APH1B (aph-1B gamma-secretase subunit)
- MXRA8 (matrix remodeling associated 8)
- RBM42 (RNA binding motif protein 42)
- INTS14 (integrator complex subunit 14)
- METAP1D (methionyl aminopeptidase type 1D, mitochondrial)
- SPDYE2 (speedy/RINGO cell cycle regulator family member E2)
- PLD4 (phospholipase D family member 4)
- NCF1 (neutrophil cytosolic factor 1)
- TJP2 (tight junction protein 2)
- ZBTB5 (zinc finger and BTB domain containing 5)
- TZMP1 (transition zone microprotein 1)
- ZNF480 (zinc finger protein 480)
- ACTRT1 (actin related protein T1)
- MMP25 (matrix metallopeptidase 25)
- BMP5 (bone morphogenetic protein 5)
- FAAH (fatty acid amide hydrolase)
- MIR17HG (miR-17-92a-1 cluster host gene)
- SIGLEC5 (sialic acid binding Ig like lectin 5)
- DUXA (double homeobox A)
- JUP (junction plakoglobin)
- GZMH (granzyme H)
- LMNA (lamin A/C)
- RDH16 (retinol dehydrogenase 16)
- ETV2 (ETS variant transcription factor 2)
- ANGPTL2 (angiopoietin like 2)
- QSOX1 (quiescin sulfhydryl oxidase 1)
- NBR2 (neighbor of BRCA1 lncRNA 2)
- MAU2 (MAU2 sister chromatid cohesion factor)
- GSTA5 (glutathione S-transferase alpha 5)
- SLC22A25 (solute carrier family 22 member 25)
- ZNF718 (zinc finger protein 718)
- SLC52A2 (solute carrier family 52 member 2)
- POGLUT3 (protein O-glucosyltransferase 3)
- CENPQ (centromere protein Q)
- ITGB7 (integrin subunit beta 7)
- GPD1 (glycerol-3-phosphate dehydrogenase 1)
- BOK (BCL2 family apoptosis regulator BOK)
